TWEAK PATHWAY
Homo sapiens, PTMsigDB

Category: NetPath pathway sites

Proteins with sites that go up (12):
- MAP3K7 (mitogen-activated protein kinase kinase kinase 7): S439 up; T184 up; T187 up
- BAD (BCL2 associated agonist of cell death): S134 up
- MAPK14 (mitogen-activated protein kinase 14): T180 up; Y182 up
- GSK3B (glycogen synthase kinase 3 beta): S9 up
- NFKBIA (NFKB inhibitor alpha): S32 up; S36 up
- AKT2 (AKT serine/threonine kinase 2): S474 up
- MAPK8 (mitogen-activated protein kinase 8): T183 up; Y185 up
- MAPK9 (mitogen-activated protein kinase 9): T183 up; Y185 up
- RELA (RELA proto-oncogene, NF-kB subunit): S536 up
- MAPK1 (mitogen-activated protein kinase 1): T185 up; Y187 up
- MAPK3 (mitogen-activated protein kinase 3): T202 up; Y204 up
- AKT1 (AKT serine/threonine kinase 1): S473 up
